Gene set: Hydratidiform Mole
Species: Homo sapiens
Database: Harmonizome dataset DisGeNET Gene-Disease Associations
Link: https://www.disgenet.org/browser/0/1/0/C3280352
Set type: disease
Association: gene-disease associations curated from genetic association studies
Measurement: genetic association by data aggregation from genome-wide association and other genetic association studies

Genes (60):
EGF HLA-A FTL PPP1R13L BDNF IGF2 HIC1 PTEN SPP1 HPSE2 PDCD4 NLRP7 ABO PSG5 SRGAP2 KHDC3L NR0B1 TH CNMD IGF1 IGFBP1 IGH SRGAP3 CHM MEFV
LEP EGFR PAK1 NANOG PSG8 PPARG TP53 PLAGL1 CORO1A PSMB9 LGALS1 ZBTB16 SOX2 KRT31 STAT3 CDKN1C PSCA NME1 CIB2 ERBB2 ITGB1 AKT1 ZACN CASP10 HLA-DOA
TIMP3 PSG6 CDH11 GH1 TNFSF14 VEGFA CSF1 MAP3K1 MMP2 APOB
